PMC6918611-13073 2019 694 MOESM1 ESM.xlsx-Zfp57 Binding sites-Additional File 1 Supplementary Table 1 List Of ZFP57 Binding Sites In gDMRs ZFP57
Homo sapiens, Enrichr library Rummagene transcription factors

Study: PMC6918611
Set type: gene sets mined from supplementary tables of open-access papers
Resource: https://rummagene.com/

Genes (23):
GLIS3, INPP5F, N4BP2L1, NAP1L5, SVOPL, FANCC, DNMT1, MEST, RB1, NNAT, PLAGL1, ZNF597, MCCC1, GRB10, L3MBTL1, PEG3, FAM50B, SNURF, PDE4D, ZC3H12C, SNU13, HTR5A, FAM20A
